Organism: Danio rerio
Source: FishEnrichr library Phenotype GeneRIF Predicted zscore
Set type: genes predicted for the term from their co-expression with genes already linked to it

Genes (80):
myo18ab, lfng, chrnd, gas6, mmp2, mybpc1, rapsn, myo18aa, col4a5, znf503, cav3, wls, flncb, creb3l2, tmod4, boc, capzb, dtnba, cdon, itgav, mef2ca, col11a2, tgfb3, rtn4a, ppp2r3a,
smyd1b, jam3b, trim63a, actc2, lrrc39, actn3a, rock2a, sgca, gapdh, atp1a2a, frem3, fzd2, cav1, plod1a, yap1, gpib, col4a6, mylpfa, vclb, vdac2, otpa, col18a1a, gja2, hspb11, pdlim7,
myo1cb, msrb3, ngs, tnni2a.4, stac3, amotl2a, myhz2, mybpc2b, lum, sparc, gatm, col1a1b, unc45b, rnf207b, styxl2, tnnt3a, smyd1a, nme2b.2, smyhc1, atoh8, sox9a, itgb1a, smad1, cavin1b, fgfr2,
mdka, aqp3a, ism1, meis1b, dusp6

Set: myotube cell development
